GO Cellular Component Annotations 2015
Organism: Homo sapiens
Source: Harmonizome

## picln-sm protein complex
A protein complex that contains pICln (CLNS1A) and several Sm proteins, including SmD1, SmD2, SmE, SmF, and SmG. (Gene Ontology, GO_0034715)
Genes: CLNS1A, SNRPD1, SNRPD2, SNRPD3, SNRPE, SNRPF

## atg12-atg5-atg16 complex
A protein complex required for the expansion of the autophagosomal membrane. In budding yeast, this complex consists of Atg12p, Atg5p and Atg16p. (Gene Ontology, GO_0034274)
Genes: ATG12, ATG5, WDFY3

## cytosolic aryl hydrocarbon receptor complex
An aryl hydrocarbon receptor complex found in the cytosol, in which the ligand-binding subunit AhR is not bound to ligand; consists of AhR, two molecules of HSP90, the protein kinase c-Src, and the immunophilin XAP2/AIP. (Gene Ontology, GO_0034752)
Genes: AHR

## microtubule bundle
An arrangement of closely apposed microtubules running parallel to each other. (Gene Ontology, GO_0097427)
Genes: ATAT1, MARK2, MTCL1

## protein farnesyltransferase complex
A protein complex that possesses protein farnesyltransferase activity. (Gene Ontology, GO_0005965)
Genes: CHURC1-FNTB, FNTA

## sperm annulus
The ring-like, filamentous structure located at the distal end of the midpiece of the sperm flagellum; the annulus is thought to form a diffusion barrier between the midpiece and the principal piece and serve as a stabilizing structure for tail rigidity. (Gene Ontology, GO_0097227)
Genes: SEPTIN12, SEPTIN4

## perineuronal net
A dense extracellular matrix (ECM) structure that forms around many neuronal cell bodies and dendrites late in development and is responsible for synaptic stabilization in the adult brain. (Gene Ontology, GO_0072534)
Genes: PTPRZ1, TNR

## syntrophin complex
A protein complex that includes alpha-, beta1-, beta2-syntrophins and syntrophin-like proteins; the syntrophin complex binds to the second half of the carboxy-terminal domain of dystrophin; also associates with neuronal nitric oxide synthase. (Gene Ontology, GO_0016013)
Genes: DMD, SNTA1, SNTG1, SNTG2

## box c/d snornp complex
A ribonucleoprotein complex containing small nucleolar RNA of the box C/D type that can carry out ribose-2'-O-methylation of target RNAs. (Gene Ontology, GO_0031428)
Genes: FBL, SNU13, NOP56, NOP58, RRP9

## interleukin-28 receptor complex
A protein complex that binds interleukin-28 and interleukin-29. Composed of two subunits, IL-28R alpha and IL-10R beta. (Gene Ontology, GO_0032002)
Genes: IFNL1, IFNLR1, IL10RB

## smad protein complex
A protein complex that consists of SMAD proteins; may be homomeric or heteromeric. (Gene Ontology, GO_0071141)
Genes: HMGA2, SMAD2, SMAD3, SMAD4, SNW1

## glycine cleavage complex
A protein complex that catalyzes the reversible oxidation of glycine. In E. coli, it has four components: dihydrolipoamide dehydrogenase, glycine dehydrogenase (decarboxylating), lipoyl-GcvH-protein and aminomethyltransferase, also known as L, P, H, and T. (Gene Ontology, GO_0005960)
Genes: GCSH

## shc-egfr complex
A protein complex that contains the epidermal growth factor receptor (EGFR) and the adaptor protein Shc, and is involved in linking EGFR activation to the p21-Ras pathway. (Gene Ontology, GO_0070435)
Genes: EGFR, SHC1

## bat3 complex
An ER membrane insertion complex that acts by facilitating tail-anchored protein capture by ASNA1/TRC40. In mammals the complex contains Bat3, TRC35 and Ubl4A. (Gene Ontology, GO_0071818)
Genes: BAG6, GET4, UBL4A

## condensed chromosome inner kinetochore
The region of a condensed chromosome kinetochore closest to centromeric DNA; in mammals the CREST antigens (CENP proteins) are found in this layer; this layer may help define underlying centromeric chromatin structure and position of the kinetochore on the chromosome. (Gene Ontology, GO_0000939)
Genes: CENPA, ORC2

## sumo activating enzyme complex
A conserved heterodimeric complex with SUMO activating enzyme activity. (Gene Ontology, GO_0031510)
Genes: SAE1, UBA2

## laminin-5 complex
A laminin complex composed of alpha3, beta3 and gamma2 polypeptide chains. (Gene Ontology, GO_0005610)
Genes: LAMA3, LAMA5, LAMB3, LAMC2

## host intracellular organelle
Organized structure of distinctive morphology and function, occurring within the host cell. Includes the nucleus, mitochondria, plastids, vacuoles, vesicles, ribosomes and the cytoskeleton. Excludes the plasma membrane. The host is defined as the larger of the organisms involved in a symbiotic interaction. (Gene Ontology, GO_0033647)
Genes: BICD1, TMEM229A

## u4atac/u6atac snrnp
A ribonucleoprotein complex that contains base-paired U4atac and U6atac small nuclear RNAs. (Gene Ontology, GO_0071002)
Genes: SART3

## signal recognition particle receptor complex
A transmembrane heterodimeric protein located in the membrane of the rough endoplasmic reticulum. Both subunits contain GTPase domains with which signal recognition particle interacts. In the presence of GTP and SRP receptor, SRP is released from the ribosome-nascent chain complex. (Gene Ontology, GO_0005785)
Genes: RP9, SRP9, SRPRA

## brca2-mage-d1 complex
A heterodimeric protein complex formed of BRCA2 and MAGE-D1; may mediate the synergistic activities of the two proteins in regulating cell growth. (Gene Ontology, GO_0033593)
Genes: BRCA2

## pan complex
A complex that possesses poly(A)-specific ribonuclease activity; catalyzes the message-specific shortening of mRNA poly(A) tails. Contains at least two subunits, known as Pan2p and Pan3p in Saccharomyces. (Gene Ontology, GO_0031251)
Genes: PAN2, PAN3

## intraciliary transport particle
A nonmembrane-bound oligomeric protein complex that participates in bidirectional transport of molecules (cargo) along axonemal microtubules. (Gene Ontology, GO_0030990)
Genes: DYNC2LI1, KIF3B, KIFAP3

## c zone
A region of the A band in which myosin-binding protein C is located and that can be seen by electron microscopy. This is a functional zone that also includes myosin. (Gene Ontology, GO_0014705)
Genes: MYBPC3

## succinate-coa ligase complex
A heterodimeric enzyme complex, usually composed of an alpha and beta chain. Functions in the TCA cycle, hydrolyzing succinyl-CoA into succinate and CoA, thereby forming ATP or GTP. (Gene Ontology, GO_0042709)
Genes: SUCLG1, SUCLG2

## intrinsic component of omegasome membrane
The component of the omegasome membrane consisting of gene products and protein complexes that have some covalently attached part (e.g. peptide sequence or GPI anchor), which spans or is embedded in one or both leaflets of the membrane. (Gene Ontology, GO_0097630)
Genes: EMC6

## ski complex
A protein complex that regulates RNA degradation by the exosome complex. In Saccharomyces the complex has a heterotetrameric stoichiometry consisting of one copy each of Ski2p and Ski3 and two copies of Ski8p. (Gene Ontology, GO_0055087)
Genes: SKIC2, SKIC3, SKIC8

## hexameric igm immunoglobulin complex
A circulating form of IgM consisting of a hexamer of IgM core units with a single J chain polypeptide. (Gene Ontology, GO_0071757)
Genes: JCHAIN

## specific granule membrane
The lipid bilayer surrounding a specific granule, a granule with a membranous, tubular internal structure, found primarily in mature neutrophil cells. Most are released into the extracellular fluid. Specific granules contain lactoferrin, lysozyme, vitamin B12 binding protein and elastase. (Gene Ontology, GO_0035579)
Genes: VAMP1

## stereocilia ankle link complex
A complex of proteins that connect growing stereocilia in developing cochlear hair cells, composed of Vlgr1, usherin, vezatin, and whirlin. (Gene Ontology, GO_0002142)
Genes: ADGRV1, WHRN, USH2A, VEZT

